Gene list: clathrin-dependent endocytosis (GO:0072583)
Species: Drosophila melanogaster
Database: FlyEnrichr library GO Biological Process GeneRIF Predicted zscore
Set type: genes predicted for the term from their co-expression with genes already linked to it

Genes (52):
- AGO2 (Argonaute 2)
- Akt (Akt kinase)
- Apc (APC-like)
- babo (baboon)
- bsf (bicoid stability factor)
- Cdc42 (Cell division cycle 42)
- cmet (CENP-meta)
- cnk (connector enhancer of ksr)
- Cul4 (Cullin 4)
- Cyfip (Cytoplasmic FMR1 interacting protein)
- Dark (Death-associated APAF1-related killer)
- Dcr-1 (Dicer-1)
- DIP2 (DISCO Interacting Protein 2)
- Dp1 (Dodeca-satellite-binding protein 1)
- eIF4G1 (eukaryotic translation initiation factor 4G1)
- emb (embargoed)
- Gcn2 (Gcn2)
- Ge-1 (Ge-1)
- Graf (GTPase regulator associated with FAK)
- Hem (HEM-protein)
- hyd (hyperplastic discs)
- kuz (kuzbanian)
- l(2)gd1 (lethal (2) giant discs 1)
- Map205 (Microtubule-associated protein 205)
- mei-41 (meiotic 41)
- Moe (Moesin)
- mop (myopic)
- msk (moleskin)
- msps (mini spindles)
- Nipped-B (Nipped-B)
- Nup214 (Nucleoporin 214kD)
- Nup98-96 (Nucleoporin 98-96kD)
- Pak3 (Pak3)
- Pat1 (Protein interacting with APP tail-1)
- pds5 (precocious dissociation of sisters 5)
- Pi3K92E (Phosphatidylinositol 3-kinase 92E)
- PolH (DNA polymerase eta)
- RasGAP1 (Ras GTPase activating protein 1)
- RhoGEF2 (Rho guanine nucleotide exchange factor 2)
- rod (rough deal)
- S1P (Site-1 protease)
- Sara (Smad anchor for receptor activation)
- SCAR (SCAR)
- SMC1 (Structural maintenance of chromosomes 1)
- Sos (Son of sevenless)
- Spc105R (Spc105-related)
- spg (sponge)
- Sym (Symplekin)
- tefu (telomere fusion)
- Vang (Van Gogh)
- Vps16A (Vacuolar protein sorting 16A)
- wge (winged eye)
